# Cop9 signalosome complex - testis-specific variant (COP9-T)

Organism: Drosophila melanogaster
Source: FlyBase gene groups

Members (8):
- alien (alien)
- CSN1a (COP9 signalosome subunit 1a)
- CSN3 (COP9 signalosome subunit 3)
- CSN4 (COP9 signalosome subunit 4)
- CSN5 (COP9 signalosome subunit 5)
- CSN6 (COP9 signalosome subunit 6)
- CSN7 (COP9 signalosome subunit 7)
- CSN8 (COP9 signalosome subunit 8)

Identifier: FBgg0001829
Parent terms: subgroup of Cop9 signalosome complexes (COP9-C)
